# acyl carnitine transmembrane transport (GO:1902616)

Organism: Homo sapiens
Source: miEAA, GO Annotations indirect mature

microRNAs (4):
hsa-miR-15a-5p hsa-miR-15b-5p hsa-miR-16-5p hsa-miR-195-5p
